microRNA set: vitellogenesis
Species: Homo sapiens
Database: miEAA, miRPathDB GO Biological process mature

microRNAs (1):
hsa-miR-296-3p
